RSU1 (Homo sapiens): relations recorded in MSigDB transcription factor motif sets

RSU1 has its expression controlled by ELK1; NRF1; SP1; SRF.